# prothoracic leg tarsal taste bristle 4c

Organism: Drosophila melanogaster
Source: Alliance of Genome Resources curated wild-type expression

Short taste bristle of tarsal segment 4 of the prothoracic leg. It is located distally on the ventral tarsal segment 4. One is found on the lateral side of the leg. It can respond to some bitter compounds, but not sugars.

Genes expressed here (2):
- Obp57d (Odorant-binding protein 57d): (adult stage, in situ reporter) PMID:20637846
- Obp57e (Odorant-binding protein 57e): (adult stage, in situ reporter) PMID:20637846

Identifier: FBbt:00048180
Parent terms: is a prothoracic leg tarsal taste bristle; part of tarsal segment 4
